5-(Nonyloxy)tryptamine
Homo sapiens, DSigDB

Evidence: ChEMBL activity

Targets (6):
- CYP1A2 (cytochrome P450 family 1 subfamily A member 2): AC50 39.81 nM
- CYP2C19 (cytochrome P450 family 2 subfamily C member 19): Potency 10000.0 nM; AC50 10000.0 nM
- EHMT2 (euchromatic histone lysine methyltransferase 2): Potency 15848.9 nM
- KDM4E (lysine demethylase 4E): Potency 25118.9 nM
- MAPT (microtubule associated protein tau): Potency 7943.3 nM
- TP53 (tumor protein p53): Potency 31622.8 nM
